GO term: protein-containing complex organization
Species: Xenopus laevis
Database: Gene Ontology annotations
Description: Any process in which macromolecules aggregate, disaggregate, or are modified, resulting in the formation, disassembly, or alteration of a protein complex.
Identifier: GO:0043933
Synonyms: protein complex subunit organisation; protein complex subunit organization
Parent terms: is a cellular component organization
Child terms with annotated genes: nuclear pore organization (4); protein-containing complex disassembly (25); protein-containing complex remodeling (1); protein-containing complex assembly (368); protein-DNA complex organization (34); protein-lipid complex organization (1); protein-RNA complex organization (80)
Aspect: biological process
Further genes annotated only to more specific terms: 388
Evidence codes: IEA electronic annotation

Genes annotated directly: acts upstream of or within, IEA (8):
- cfl1.L (cofilin 1 (non-muscle) L homeolog)
- cfl1.S (cofilin 1 (non-muscle) S homeolog)
- cfl2.L (cofilin 2 (non-muscle) L homeolog)
- cfl2.S (cofilin 2 (non-muscle) S homeolog)
- ckap5.L (cytoskeleton associated protein 5 L homeolog)
- ckap5.S (cytoskeleton associated protein 5 S homeolog)
- uvrag.L (UV radiation resistance associated L homeolog)
- uvrag.S (UV radiation resistance associated S homeolog)
